Organism: Candida parapsilosis CDC317
Source: Gene Ontology annotations
Aspect: molecular function
Evidence codes: IEA electronic annotation

Genes annotated directly (1):
- CPAR2_204230 (multifunctional nuclease): enables, IEA

GO term: single-stranded DNA 5'-3' DNA exonuclease activity
Catalysis of the sequential cleavage of nucleotides (such as mononucleotides or dinucleotides) from a free 5' terminus of a single-stranded DNA molecule.
Identifier: GO:0045145
Parent terms: is a single-stranded DNA exodeoxyribonuclease activity; is a 5'-3' DNA exonuclease activity
